Organism: Mus musculus
Source: Gene Ontology annotations
Aspect: biological process
Evidence codes: IBA biological aspect of ancestor; IEA electronic annotation; IMP mutant phenotype; ISO sequence orthology; ISS sequence or structural similarity

Genes annotated directly (15):
- Dnm1l (dynamin 1-like): involved in, ISO; IEA
- Mul1 (mitochondrial ubiquitin ligase activator of NFKB 1): involved in, IBA; IEA; ISO
- Miso1 (mitochondrial inner membrane subdomain organizer 1): involved in, ISS; IEA; ISO
- Ddhd1 (DDHD domain containing 1): acts upstream of or within, ISO
- Ralbp1 (ralA binding protein 1): involved in, ISS; IEA; ISO
- Pgam5 (phosphoglycerate mutase family member 5): involved in, IBA
- Mff: involved in, IBA; ISO
- Kdr (kinase insert domain protein receptor): acts upstream of or within, ISO
- Mief2 (mitochondrial elongation factor 2): involved in, IMP PMID:23283981; ISS; IBA; IEA; 1 more
- Prkn (parkin RBR E3 ubiquitin protein ligase): involved in, ISS
- Mief1 (mitochondrial elongation factor 1): involved in, IMP PMID:23283981; ISS; IBA; IEA; 1 more
- Dcn (decorin): acts upstream of or within, ISO
- Rala (Ras like proto-oncogene A): involved in, ISS; IEA; ISO
- Pink1 (PTEN induced putative kinase 1): involved in, IBA; ISO; IEA
- Ddhd2 (DDHD domain containing 2): acts upstream of or within, IMP (occurs in fibroblast; positively regulates mitochondrial fission) PMID:24599962

Genes annotated directly: involved in, ISO (6):
- Spire1 (spire type actin nucleation factor 1)
- Aurka (aurora kinase A)
- Igtp (interferon gamma induced GTPase)
- Irgm1 (immunity-related GTPase family M member 1)
- Irgm2 (immunity-related GTPase family M member 2)
- Fis1

Genes annotated directly: involved in, IEA; ISO (4):
Marchf5, Bnip3, Mcu, Vps35

GO term: positive regulation of mitochondrial fission
Any process that increases the rate, frequency or extent of mitochondrial fission. Mitochondrial fission is the division of a mitochondrion within a cell to form two or more separate mitochondrial compartments.
Identifier: GO:0090141
Synonyms: positive regulation of mitochondrial division
Parent terms: is a positive regulation of organelle organization; is a positive regulation of developmental process; is a regulation of mitochondrial fission
Regulates: positively regulates mitochondrial fission
